Organism: Xenopus tropicalis
Source: Alliance of Genome Resources disease annotations
Evidence codes: IEA electronic annotation

Associated genes (2):
- LOC116406445 (sodium/glucose cotransporter 1-like): implicated via orthology, IEA based on SLC5A1 (Hsa)
- slc5a1 (solute carrier family 5 member 1, gene 1): implicated via orthology, IEA based on SLC5A1 (Hsa)

Disease: glucose-galactose malabsorption
A glucose metabolism disease characterized by a defect in glucose and galactose transport across the intestinal brush border, resulting in neonatal onset of life-threatening watery diarrhea and dehydration, that has material basis in homozygous mutation in the SLC5A1 gene on chromosome 22q12.3.
Identifier: DOID:0070563
Synonyms: carbohydrate intolerance; complex carbohydrate intolerance; congenital glucose-galactose malabsorption; DIAR16; diarrhea 16; GGM
Parent terms: is a autosomal recessive disease; is a diarrhea; is a glucose metabolism disease; is a Malabsorption Syndromes
